SLC25A17
Homo sapiens, Harmonizome dataset Pathway Commons Protein-Protein Interactions

solute carrier family 25 (mitochondrial carrier; peroxisomal membrane protein, 34kDa), member 17. This gene encodes a peroxisomal membrane protein that belongs to the family of mitochondrial solute carriers. It is expressed in the liver, and is likely involved in transport. Alternative splicing results in multiple transcript variants. [provided by RefSeq, Sep 2013] (NCBI Entrez Gene Database, 10478)

Link: http://www.ncbi.nlm.nih.gov/gene/10478
Set type: interacting protein
Association: protein-protein associations from low-throughput or high-throughput protein-protein interaction data
Measurement: association by data aggregation

Genes (12):
UBC, E2F1, HECW2, PEX19, ESYT2, HNRNPU, HNRNPUL2, EVPL, UQCRB, SAMM50, ILF3, FUT8
